proteasome assembly
Xenopus laevis, Gene Ontology annotations

The aggregation, arrangement and bonding together of a mature, active proteasome complex.

Identifier: GO:0043248
Synonyms: proteasome complex assembly; proteasome maturation
Parent terms: is a protein-containing complex assembly
Child terms with annotated genes: proteasome regulatory particle assembly (2)
Aspect: biological process
Evidence codes: IEA electronic annotation; ISS sequence or structural similarity

Genes annotated directly (1):
- adrm1.L (ADRM1 26S proteasome ubiquitin receptor L homeolog): acts upstream of or within, ISS

Genes annotated directly: acts upstream of or within, IEA (9):
- ecpas.L (Ecm29 proteasome adaptor and scaffold L homeolog)
- pomp.L (proteasome maturation protein L homeolog)
- pomp.S (proteasome maturation protein S homeolog)
- psmd5.L (proteasome 26S subunit, non-ATPase 5 L homeolog)
- psmg1.L (proteasome (prosome, macropain) assembly chaperone 1 L homeolog)
- psmg3.L (proteasome (prosome, macropain) assembly chaperone 3 L homeolog)
- psmg4.L (proteasome (prosome, macropain) assembly chaperone 4 L homeolog)
- psmg4.S (proteasome (prosome, macropain) assembly chaperone 4 S homeolog)
- sem1.S (SEM1 26S proteasome subunit S homeolog)

Further genes annotated to more specific terms (2):
- psmd9.S (proteasome 26S subunit, non-ATPase 9 S homeolog)
- psmd9.L (proteasome 26S subunit, non-ATPase 9 L homeolog)
